MP_ABSENT_FOREGUT
Mus musculus, MSigDB 2026.2.Mm, Mammalian Phenotype Ontology

absence of the anterior portion of the primitive digestive tube of the embryo that lies cephalic to the junction of the yolk stalk, consists of endodermal tissue, and gives rise to the pharynx, lower respiratory system, esophagus, stomach, duodenum proximal to the biliary tract, liver, pancreas, biliary tract, and gall bladder

Exact source: MP:0012083

Members (5):
- Gata4 (GATA binding protein 4)
- Hgs (HGF-regulated tyrosine kinase substrate)
- Nodal (nodal growth differentiation factor)
- Otx2 (orthodenticle homeobox 2)
- Smad2 (SMAD family member 2)
